GO term: iron ion import across plasma membrane
Species: Rattus norvegicus
Database: Gene Ontology annotations
Description: The directed movement of iron ions from outside of a cell, across the plasma membrane and into the cytosol.
Identifier: GO:0098711
Synonyms: iron ion import into cell
Parent terms: is a iron import into cell; is a iron ion transmembrane transport; is a inorganic cation import across plasma membrane
Aspect: biological process
Evidence codes: IDA direct assay; IEA electronic annotation; ISO sequence orthology

Genes annotated directly (4):
- Slc39a8 (solute carrier family 39 member 8): involved in, IDA PMID:22898811; IEA; ISO
- Steap2 (STEAP2 metalloreductase): acts upstream of or within, ISO
- Steap3 (STEAP3 metalloreductase): acts upstream of or within, ISO
- Steap4 (STEAP4 metalloreductase): acts upstream of or within, ISO
